oxidoreductase activity, acting on the CH-CH group of donors, quinone or related compound as acceptor (GO:0016635)
Saccharomyces cerevisiae, YeastEnrichr library GO Molecular Function 2018

Set type: genes annotated to a Gene Ontology molecular function

Genes (9):
SDH2, SHH3, URA1, SDH1, TIM18, SDH4, SDH9, SHH4, SDH3
